Relations of Homo sapiens FCHO2 in curated interaction databases, through Pathway Commons

FCHO2 interacts with ACTB (IntAct/BioGRID) [PMID 26496610]; AGO2 (BioGRID) [PMID 32414810]; AHCY (IntAct) [PMID 28877994]; ANK3 (BioGRID) [PMID 34079125]; AP1B1 (BioGRID) [PMID 33961781]; AP2A1 (IntAct) [PMID 21762413]; AP2A2 (IntAct) [PMID 22323290]; AP2B1 (BioGRID) [PMID 33961781, 34079125, 35271311]; AP2M1 (IntAct/BioGRID) [PMID 24189400, 26186194, 28514442, 33961781]; AP2S1 (IntAct/BioGRID) [PMID 28514442, 33961781, 35271311]; ARF6 (BioGRID) [PMID 34079125]; ATG9A (BioGRID) [PMID 34369648]; BICD2 (BioGRID) [PMID 28718761]; C11orf52 (BioGRID) [PMID 34079125]; CAPZA2 (IntAct/BioGRID) [PMID 26496610]; CCNF (BioGRID) [PMID 36114006]; CDC42 (BioGRID) [PMID 31871319]; CFTR (IntAct) [PMID 36012204]; CLTA (BioGRID) [PMID 34079125]; CLTB (IntAct/BioGRID) [PMID 26496610, 34079125]; CLTC (IntAct/BioGRID) [PMID 26496610]; CTTN (IntAct) [PMID 28877994]; DAB2 (IntAct/BioGRID) [PMID 22323290, 27237791, 28514442, 33961781]; DBN1 (IntAct/BioGRID) [PMID 26496610]; DIRAS3 (BioGRID) [PMID 34079125].
FCHO2 interacts with EGFR (IntAct/BioGRID) [PMID 35384245]; EPHA4 (IntAct/BioGRID) [PMID 35384245]; EPHA5 (IntAct/BioGRID) [PMID 35384245]; EPHA7 (IntAct/BioGRID) [PMID 35384245]; EPHB2 (IntAct/BioGRID) [PMID 35384245]; EPS15 (IntAct/BioGRID) [PMID 19380743, 21762413, 27237791, 35271311]; EPS15L1 (BioGRID) [PMID 27237791, 33961781]; EZR (IntAct/BioGRID) [PMID 29568061]; FCHO1 (IntAct/BioGRID) [PMID 28514442, 33961781]; FGFR1 (IntAct/BioGRID) [PMID 35384245]; FGFR4 (IntAct/BioGRID) [PMID 35384245]; GJA1 (BioGRID) [PMID 34079125]; GTSE1 (IntAct/BioGRID) [PMID 26496610]; HRAS (BioGRID) [PMID 30639242]; IGF1R (IntAct/BioGRID) [PMID 35384245]; ITSN1 (BioGRID) [PMID 27237791]; KCNK3 (IntAct) [PMID 36012204]; KRAS (BioGRID) [PMID 30639242, 34079125]; LAMP1 (IntAct/BioGRID) [PMID 29568061, 34079125]; LAMP2 (BioGRID) [PMID 34079125]; LAMP3 (BioGRID) [PMID 34079125]; LAMTOR1 (BioGRID) [PMID 34079125]; LIMA1 (IntAct/BioGRID) [PMID 26496610]; LYN (BioGRID) [PMID 34079125]; MAB21L2 (IntAct/BioGRID) [PMID 30833792].
FCHO2 interacts with MACC1 (BioGRID) [PMID 33961781]; MIB1 (BioGRID) [PMID 31462741]; MYH9 (IntAct/BioGRID) [PMID 26496610]; MYO19 (IntAct/BioGRID) [PMID 26496610]; MYO6 (IntAct/BioGRID) [PMID 29467281]; NAPA (IntAct) [PMID 28877994]; NAPG (IntAct) [PMID 28877994]; NPHP1 (IntAct/BioGRID) [PMID 26638075]; NTRK3 (IntAct/BioGRID) [PMID 35384245]; OCLN (BioGRID) [PMID 34079125]; PACSIN1 (IntAct) [PMID 31413325]; PFN1 (BioGRID) [PMID 34079125]; PHGDH (IntAct) [PMID 28877994]; PICALM (IntAct/BioGRID) [PMID 26496610]; PLEKHA7 (IntAct) [PMID 28877994]; PTPRG (IntAct/BioGRID) [PMID 27880917]; RAB35 (BioGRID) [PMID 34079125]; RAC1 (BioGRID) [PMID 31871319]; RAC2 (BioGRID) [PMID 31871319]; RAC3 (BioGRID) [PMID 31871319]; RHOB (BioGRID) [PMID 31871319, 34079125]; RHOD (BioGRID) [PMID 31871319]; RHOF (BioGRID) [PMID 31871319]; RHOG (BioGRID) [PMID 31871319]; RHOJ (BioGRID) [PMID 31871319].
FCHO2 interacts with RHOQ (BioGRID) [PMID 31871319]; RHOU (BioGRID) [PMID 26598620, 31871319]; RIGI (BioGRID) [PMID 32513696]; RPN1 (IntAct) [PMID 28877994]; RPRD1B (IntAct) [PMID 28877994]; RPSA (IntAct) [PMID 28877994]; RRBP1 (IntAct) [PMID 28877994]; RSPRY1 (IntAct) [PMID 28877994]; SAFB (IntAct) [PMID 28877994]; SDC4 (IntAct) [PMID 28877994]; SEC13 (IntAct) [PMID 28877994]; SEC23A (IntAct) [PMID 28877994]; SEC23B (IntAct) [PMID 28877994]; SEC24C (IntAct) [PMID 28877994]; SEH1L (IntAct) [PMID 28877994]; SEMA7A (IntAct) [PMID 28877994]; SEPHS1 (IntAct) [PMID 28877994]; SEPTIN2 (IntAct) [PMID 28877994]; SEPTIN7 (IntAct) [PMID 28877994]; SERPINH1 (IntAct) [PMID 28877994]; SET (IntAct) [PMID 28877994]; SETD1A (IntAct) [PMID 28877994]; SF1 (IntAct) [PMID 28877994]; SFPQ (IntAct) [PMID 28877994]; SGF29 (IntAct) [PMID 28877994].
FCHO2 interacts with SGTA (IntAct) [PMID 28877994]; SH3GL1 (IntAct) [PMID 28877994]; SH3KBP1 (IntAct) [PMID 28877994]; SHKBP1 (IntAct) [PMID 28877994]; SIPA1L3 (IntAct) [PMID 28877994]; SLBP (IntAct) [PMID 28877994]; SLC25A41 (IntAct/BioGRID) [PMID 26186194, 28514442, 33961781]; SMN1 (IntAct) [PMID 28877994]; SMN2 (IntAct) [PMID 28877994]; SMTN (IntAct) [PMID 28877994]; SNRNP70 (IntAct) [PMID 28877994]; SNW1 (IntAct) [PMID 28877994]; SNX9 (IntAct) [PMID 28877994]; SORBS1 (IntAct) [PMID 28877994]; SORBS2 (IntAct) [PMID 28877994]; SPC25 (IntAct/BioGRID) [PMID 26186194, 28514442, 33961781]; SPINT1 (IntAct) [PMID 28877994]; SPTAN1 (IntAct) [PMID 28877994]; SPTBN1 (IntAct) [PMID 28877994]; SQSTM1 (IntAct) [PMID 28877994]; SRC (IntAct) [PMID 28877994]; SRRM2 (IntAct) [PMID 28877994]; SRRT (IntAct) [PMID 28877994]; SSR1 (IntAct) [PMID 28877994]; STOML2 (IntAct) [PMID 28877994].
FCHO2 interacts with STON2 (IntAct) [PMID 28877994]; STX7 (BioGRID) [PMID 34079125]; TGOLN2 (IntAct/BioGRID) [PMID 29568061]; TRIM67 (BioGRID) [PMID 36215168]; UBC (BioGRID) [PMID 28190767]; UBQLN2 (BioGRID) [PMID 33277362]; XPO1 (BioGRID) [PMID 26673895]; ZFPL1 (BioGRID) [PMID 34079125].